# Response to Ketone (GO:1901654)

Organism: Homo sapiens
Source: Enrichr library GO Biological Process 2026
Set type: genes annotated to a Gene Ontology biological process
Resource: http://www.geneontology.org/

Genes (25):
- ABCB4 (ATP binding cassette subfamily B member 4)
- THBS1 (thrombospondin 1)
- EFCAB6 (EF-hand calcium binding domain 6)
- CSN1S1 (casein alpha s1)
- TGFBR3 (transforming growth factor beta receptor 3)
- NR1H3 (nuclear receptor subfamily 1 group H member 3)
- TGFB3 (transforming growth factor beta 3)
- CAV1 (caveolin 1)
- NKX3-1 (NK3 homeobox 1)
- AR (androgen receptor)
- GHR (growth hormone receptor)
- ABHD2 (abhydrolase domain containing 2, acylglycerol lipase)
- WBP2 (WW domain binding protein 2)
- PTGER1 (prostaglandin E receptor 1)
- GNAQ (G protein subunit alpha q)
- SLIT2 (slit guidance ligand 2)
- GNAS (GNAS complex locus)
- SLIT3 (slit guidance ligand 3)
- YAP1 (Yes1 associated transcriptional regulator)
- GNAI1 (G protein subunit alpha i1)
- TGFB1 (transforming growth factor beta 1)
- TGFB2 (transforming growth factor beta 2)
- PTGER4 (prostaglandin E receptor 4)
- PARK7 (Parkinsonism associated deglycase)
- UBE3A (ubiquitin protein ligase E3A)
